# congenital disorder of glycosylation type IIa

Organism: Mus musculus
Source: Rat Genome Database disease ontology annotations
Evidence codes: IAGP association of genotype and phenotype; ISO sequence orthology

A congenital disorder of glycosylation type II that has material basis in an autosomal recessive mutation of the MGAT2 gene on chromosome 14q21.3.

Genes annotated directly (1):
- Mgat2 (mannoside acetylglucosaminyltransferase 2): IAGP from MouseDO; ISO from CTD; ISO from OMIM; 1 more

Identifier: DOID:0070253
Synonyms: Alkuraya syndrome; carbohydrate-deficient glycoprotein syndrome, type 2; carbohydrate-deficient glycoprotein syndrome, type II; CDG2A; CDG IIA; CDGIIA
Parent terms: is a congenital disorder of glycosylation type II; is a autosomal recessive disease; is a Metabolic Bone Diseases
